Relations of Homo sapiens HDAC1 in curated interaction databases, through Pathway Commons (part 1 of 2)

HDAC1 interacts with ABCD3 (BioGRID) [PMID 34709266]; ACACA (BioGRID) [PMID 34709266]; ACACB (BioGRID) [PMID 34709266]; ACADM (IntAct/BioGRID) [PMID 23752268]; ACTA1 (BioGRID) [PMID 11102443]; ACTB (BioGRID) [PMID 35831314]; ACTL6A (BioGRID) [PMID 35831314]; ACTR1A (BioGRID) [PMID 35831314]; ADD1 (BioGRID) [PMID 17074803]; ADH5 (IntAct/BioGRID) [PMID 23752268]; ADIPOQ (BIND) [PMID 15619633, 15688037]; ADNP (IntAct/BioGRID) [PMID 23752268, 26496610]; ADRM1 (BioGRID) [PMID 35831314]; AFF1 (IntAct/BioGRID) [PMID 26496610]; AFG1L (BIND) [PMID 15674334]; AGO2 (IntAct/DIP) [PMID 22366686]; AHCYL1 (BioGRID) [PMID 35831314]; AHNAK (BioGRID) [PMID 34709266]; AIFM1 (IntAct/BioGRID) [PMID 31980649]; AIM2 (IntAct/BioGRID) [PMID 25665578]; AIRE (BioGRID) [PMID 20185822]; AKAP1 (BioGRID) [PMID 34709266]; AKAP12 (BIND) [PMID 15674334]; AKAP8L (IntAct/BioGRID) [PMID 26949739]; AKAP9 (IntAct/BioGRID) [PMID 26949739].
HDAC1 interacts with ALDH1B1 (IntAct/BioGRID) [PMID 26496610]; ALDH8A1 (BIND) [PMID 15674334]; ALMS1 (BioGRID) [PMID 34709266]; AMOT (BioGRID) [PMID 34709266]; ANKFY1 (BioGRID) [PMID 34709266]; ANKHD1 (BioGRID) [PMID 35831314]; ANKRD13B (IntAct/BioGRID) [PMID 26496610]; ANKRD17 (BioGRID) [PMID 34709266]; ANKRD28 (BioGRID) [PMID 34709266]; ANLN (BioGRID) [PMID 31586073]; APBB1 (BioGRID) [PMID 19343227]; APC (BioGRID) [PMID 34709266]; APEX1 (BioGRID/HPRD) [PMID 14633989, 28986522]; APPL1 (IntAct/BioGRID) [PMID 15016378, 19686092, 25241761]; AR (IntAct/BioGRID/HPRD) [PMID 11994312, 12612053, 15640443, 15835920, 22531786, 26468294 and 2 more]; ARAF (BioGRID) [PMID 34709266]; ARFGEF1 (BioGRID) [PMID 35831314]; ARHGAP21 (BioGRID) [PMID 34709266]; ARID1A (BioGRID/HPRD) [PMID 17255939, 35390516, 35831314]; ARID4A (IntAct/BioGRID/HPRD) [PMID 10490602, 11283269, 23752268, 26496610, 28514442, 33961781 and 2 more]; ARID4B (IntAct/BioGRID) [PMID 12724404, 23752268, 26496610, 28514442, 33961781, 35271311 and 1 more]; ARID5B (IntAct/BioGRID) [PMID 23752268, 26496610, 28514442, 33961781, 34709266, 35271311]; ARL6IP5 (IntAct/BioGRID) [PMID 30021884]; ARNT (BioGRID) [PMID 27684187]; ARPC4 (BIND) [PMID 15619633, 15688037].
HDAC1 interacts with ARRB2 (BioGRID) [PMID 34709266]; ASAH1 (IntAct) [PMID 22927646]; ASCC2 (IntAct/BioGRID) [PMID 26496610]; ASCC3 (BioGRID) [PMID 34709266]; ASH2L (BioGRID/HPRD) [PMID 12670868, 35831314]; ATF2 (IntAct) [PMID 22439931]; ATF3 (BioGRID) [PMID 20360311, 22989952]; ATG16L1 (BioGRID) [PMID 30196744]; ATG2B (BioGRID) [PMID 34709266]; ATM (BioGRID) [PMID 10531300]; ATR (BioGRID) [PMID 10545197]; ATRX (HPRD) [PMID 14645126]; BACH1 (BioGRID) [PMID 19011633, 26123998]; BAG2 (IntAct/BioGRID) [PMID 31980649]; BAG3 (BioGRID) [PMID 34709266]; BAHCC1 (IntAct/BioGRID) [PMID 26496610, 28514442, 33961781]; BAHD1 (IntAct/BioGRID) [PMID 21252314, 28514442, 33961781, 35271311]; BANF1 (BioGRID) [PMID 19759913]; BANP (IntAct/BioGRID) [PMID 20075864, 25086032]; BAP1 (BioGRID) [PMID 34709266, 34815344, 35446349]; BAZ1A (BioGRID) [PMID 35831314]; BAZ2A (BioGRID) [PMID 16085498, 26496610]; BBX (IntAct/BioGRID) [PMID 23752268, 35271311]; BCAS3 (IntAct/BioGRID) [PMID 26496610]; BCAS4 (BioGRID) [PMID 26496610].
HDAC1 interacts with BCL11A (IntAct/BioGRID) [PMID 16091750, 23752268, 28514442, 29263092, 33961781, 35271311]; BCL11B (IntAct/DIP/BioGRID/HPRD) [PMID 16091750, 17245431, 19497860, 23752268, 33961781]; BCL3 (BIND/BioGRID/HPRD) [PMID 15469820, 16306601]; BCL6 (BioGRID) [PMID 9627120, 9753732, 10611298, 15454082, 16147992]; BCL6B (BioGRID) [PMID 12659862]; BCOR (BioGRID/HPRD) [PMID 10898795, 23658227, 34709266]; BCR (BioGRID) [PMID 34709266]; BEND3 (IntAct/BioGRID) [PMID 23752268, 34709266, 35271311]; BHLHE40 (IntAct/DIP/BioGRID) [PMID 10737769, 22723347]; BHLHE41 (BioGRID) [PMID 17487425, 20821348, 22355045]; BICD2 (BioGRID) [PMID 34709266]; BIRC3 (BioGRID) [PMID 30948266]; BIRC6 (BioGRID) [PMID 34709266]; BMI1 (DIP) [PMID 21179169]; BNIP3 (BioGRID) [PMID 19339613]; BPTF (BioGRID) [PMID 24981860]; BRCA1 (BIND/BioGRID/HPRD) [PMID 10220405, 21102443]; BRCA2 (BioGRID) [PMID 34709266]; BRCC3 (BioGRID) [PMID 22863883]; BRD2 (BIND) [PMID 15674334]; BRD4 (BioGRID) [PMID 30554943, 31239290, 32416067, 32744500, 34709266, 888800000289]; BRINP1 (BioGRID) [PMID 21030595]; BRMS1 (IntAct/BioGRID/HPRD) [PMID 14581478, 15451426, 16919237, 17000776, 21258344, 23752268 and 3 more]; BRMS1L (IntAct/BioGRID/HPRD) [PMID 15451426, 23752268, 26496610, 26949739, 28514442, 33961781 and 2 more]; BTF3 (BioGRID) [PMID 33644029].
HDAC1 interacts with BUB1 (BioGRID/HPRD) [PMID 15388328, 34709266]; BUB1B (IntAct/BioGRID/HPRD) [PMID 15388328, 19407811, 34709266]; BUB3 (BioGRID/HPRD) [PMID 15388328]; BZW1 (BioGRID) [PMID 35831314]; C15orf39 (BioGRID) [PMID 34709266]; C16orf87 (IntAct/BioGRID) [PMID 23752268, 28514442, 33961781, 35271311]; C17orf49 (BioGRID) [PMID 24981860]; C19orf33 (BioGRID) [PMID 35831314]; C22orf31 (IntAct/BioGRID) [PMID 26186194, 28514442]; C2orf69 (IntAct/BioGRID) [PMID 26496610]; C9orf78 (BioGRID) [PMID 35241646]; CABIN1 (BioGRID) [PMID 10933397]; CACNG2 (HPRD) [PMID 10933397]; CAD (IntAct/BioGRID) [PMID 31980649]; CAGE1 (BIND) [PMID 15674334]; CAMK2G (BioGRID) [PMID 34709266]; CAMSAP1 (BioGRID) [PMID 34709266]; CAMSAP3 (BioGRID) [PMID 34709266]; CAPRIN1 (BioGRID) [PMID 35831314]; CARNMT1 (IntAct/BioGRID) [PMID 28514442, 33961781]; CASP8AP2 (IntAct/BioGRID) [PMID 28514442, 33961781, 34709266]; CASZ1 (BioGRID) [PMID 35271311]; CBFA2T3 (DIP/BioGRID/HPRD) [PMID 11533236, 12242670, 19497860]; CBX1 (BioGRID/HPRD) [PMID 12242305, 17158748]; CBX3 (DIP) [PMID 17468742, 21531907].
HDAC1 interacts with CBX5 (DIP/HPRD) [PMID 17158748, 21531907]; CBX8 (DIP) [PMID 21531907]; CCAR2 (BioGRID) [PMID 32152128, 35831314]; CCDC14 (BIND) [PMID 15619633, 15688037]; CCDC6 (BioGRID) [PMID 20498639, 22863883]; CCDC71 (IntAct/BioGRID) [PMID 28514442, 33961781, 34780483]; CCDC85C (BioGRID) [PMID 34709266]; CCN2 (BIND) [PMID 15674334]; CCN5 (BioGRID) [PMID 21262769]; CCNB1 (BioGRID) [PMID 27030811]; CCND1 (BioGRID/HPRD) [PMID 15713663, 16569215, 20484017, 21654808]; CCNF (BioGRID) [PMID 33729478, 36114006]; CCNL2 (IntAct/BioGRID) [PMID 26496610]; CCSAP (IntAct/BioGRID) [PMID 26949739]; CCT2 (IntAct/BioGRID) [PMID 26496610, 26949739, 28514442, 31980649, 33961781]; CCT3 (IntAct/BioGRID) [PMID 26496610, 28514442, 31980649, 33961781]; CCT4 (IntAct/BioGRID) [PMID 26496610, 28514442, 31980649, 33961781, 35271311]; CCT5 (IntAct/BioGRID) [PMID 26496610, 28514442, 31980649, 33961781]; CCT6A (IntAct/BioGRID) [PMID 26496610, 31980649]; CCT6B (IntAct/BioGRID) [PMID 28514442, 33961781]; CCT7 (IntAct/BioGRID) [PMID 26496610, 28514442, 31980649, 33961781]; CCT8 (IntAct/BioGRID) [PMID 20585571, 26496610, 31980649, 34709266, 35271311]; CD2AP (BioGRID) [PMID 34709266]; CD8A (HPRD) [PMID 9790534]; CDC20 (BioGRID/HPRD) [PMID 15388328].
HDAC1 interacts with CDC23 (BioGRID) [PMID 34709266]; CDC34 (BioGRID) [PMID 29564676]; CDC42BPA (IntAct/BioGRID) [PMID 26496610]; CDC5L (IntAct) [PMID 20467437]; CDH1 (BioGRID/HPRD) [PMID 15388328]; CDK20 (IntAct/BioGRID) [PMID 27173435]; CDK2AP1 (IntAct/BioGRID) [PMID 20523938, 21258344, 23752268, 24981860, 25123934, 26496610 and 2 more]; CDK2AP2 (IntAct/BioGRID) [PMID 21258344, 33283408]; CDK5R1 (BioGRID) [PMID 19081376]; CDK5RAP2 (IntAct/BioGRID) [PMID 26949739]; CDK9 (HPRD) [PMID 17255935]; CDKN1A (BIND/IntAct/BioGRID) [PMID 15674334, 15710329, 16082198, 20154723, 25241761]; CDKN2A (BioGRID) [PMID 21846774]; CDYL (IntAct/BioGRID/HPRD) [PMID 12947414, 19061646, 23752268, 26496610, 28514442, 33961781]; CEBPA (BioGRID) [PMID 15713621, 22355045, 23898169]; CEBPB (BioGRID) [PMID 19029947, 21638299]; CEBPD (BioGRID) [PMID 17910034, 18619497]; CENPA (BioGRID) [PMID 34079125]; CENPF (BioGRID) [PMID 34709266]; CEP128 (IntAct/BioGRID) [PMID 26949739]; CEP131 (BioGRID) [PMID 34709266]; CEP135 (IntAct/BioGRID) [PMID 26949739]; CEP250 (IntAct/BioGRID) [PMID 26949739]; CEP44 (IntAct/BioGRID) [PMID 26949739, 34709266]; CFTR (IntAct) [PMID 36012204].
HDAC1 interacts with CGAS (BIND) [PMID 15674334]; CHD1 (BioGRID/HPRD) [PMID 12890497]; CHD3 (IntAct/DIP/BioGRID/HPRD) [PMID 9804427, 9885572, 11784859, 12705869, 17827154, 19497860 and 12 more]; CHD4 (IntAct/DIP/BioGRID/HPRD) [PMID 9790534, 9804427, 9885572, 10220385, 11102443, 12920132 and 23 more]; CHD5 (IntAct/BioGRID) [PMID 25247294, 26344197, 28514442, 33961781]; CHD8 (BioGRID) [PMID 34709266]; CHFR (BioGRID) [PMID 19182791]; CHMP4C (BioGRID) [PMID 31586073]; CIC (BioGRID) [PMID 29844126, 34709266]; CIITA (BioGRID) [PMID 12697811]; CIP2A (BioGRID) [PMID 34709266]; CIR1 (IntAct) [PMID 9874765]; CIT (BioGRID) [PMID 31586073]; CITED2 (BIND) [PMID 15674334]; CKAP5 (BioGRID) [PMID 34709266]; CLASP2 (BIND) [PMID 15619633, 15688037]; CLP1 (BioGRID) [PMID 34709266]; CLU (BIND) [PMID 15674334]; CNGB3 (BIND) [PMID 15674334]; CNN3 (IntAct/BioGRID) [PMID 26949739]; CNR1 (BIND) [PMID 15674334]; COG4 (IntAct/BioGRID) [PMID 26496610]; COIL (BioGRID) [PMID 34079125]; COL1A2 (IntAct) [PMID 16464847]; COPG2 (BioGRID) [PMID 34709266].
HDAC1 interacts with COPS3 (BioGRID) [PMID 35831314]; COPS5 (BioGRID) [PMID 35831314]; CPSF2 (BioGRID) [PMID 35831314]; CREB1 (BioGRID) [PMID 12567184, 20473547]; CREBBP (BioGRID/HPRD) [PMID 16528103, 16787918]; CREM (IntAct/BioGRID) [PMID 17056544]; CRK (BioGRID) [PMID 34709266]; CRKL (BioGRID) [PMID 34709266]; CROCC (IntAct/BioGRID) [PMID 26949739]; CRTC1 (BioGRID) [PMID 34709266]; CRYAB (BioGRID) [PMID 18552382]; CRYBG3 (BioGRID) [PMID 34709266]; CSNK2A1 (IntAct/BioGRID/HPRD) [PMID 11327722, 11602581, 17827154, 22113938, 23752268, 32707033 and 2 more]; CSNK2A2 (IntAct/BioGRID/HPRD) [PMID 11602581, 32707033, 36736316]; CSNK2A3 (BioGRID) [PMID 36736316]; CSNK2B (IntAct/BioGRID) [PMID 23752268]; CSTF2T (BioGRID) [PMID 34709266]; CSTPP1 (BioGRID) [PMID 34709266]; CTBP1 (IntAct/BioGRID/HPRD) [PMID 9650586, 10995736, 11022042, 18765668, 21102443, 23752268 and 4 more]; CTBP2 (IntAct/BioGRID) [PMID 28947780, 30585266, 33961781, 35271311, 36414381]; CTCF (BioGRID) [PMID 35831314]; CTDSPL (BIND) [PMID 15619633, 15688037]; CTNNB1 (IntAct/BioGRID) [PMID 10958684, 16204248, 17412698, 19166851, 27684187, 31130994]; CUL3 (BioGRID) [PMID 35563538]; CUL4A (BioGRID) [PMID 30945288].
HDAC1 interacts with CUL4B (BioGRID) [PMID 25189618, 34026424]; CUX1 (BioGRID) [PMID 34709266, 35271311]; CYBRD1 (IntAct/BioGRID) [PMID 28514442]; DACH1 (BioGRID) [PMID 17182846]; DACT1 (IntAct/BioGRID) [PMID 18936100, 21718540]; DAXX (BIND/IntAct/BioGRID/HPRD) [PMID 10669754, 12529400, 24550390, 29084956, 32545337]; DCAF1 (BioGRID) [PMID 22184063, 26679995]; DCP1A (BioGRID) [PMID 34709266]; DCTN1 (BioGRID) [PMID 34709266]; DCTN4 (BioGRID) [PMID 35831314]; DDB1 (BioGRID) [PMID 24249678, 25189618, 26679995, 34026424, 35831314]; DDB2 (BioGRID/HPRD) [PMID 8602529, 24249678, 26255936]; DDIT3 (BioGRID) [PMID 17872950, 22242125]; DDRGK1 (BioGRID) [PMID 32807901]; DDX1 (IntAct/BioGRID) [PMID 27173435]; DDX17 (IntAct/BioGRID/HPRD) [PMID 15298701, 19995069, 20663877]; DDX21 (HPRD) [PMID 17158748]; DDX5 (IntAct/BioGRID) [PMID 15298701, 17369852, 19995069, 20022962, 20663877]; DEK (HPRD) [PMID 17158748]; DELEC1 (BioGRID) [PMID 20821348]; DENND4C (BioGRID) [PMID 34709266]; DERL2 (IntAct/BioGRID) [PMID 26949739]; DESI1 (IntAct/BioGRID) [PMID 26496610]; DHX30 (HPRD) [PMID 17255935]; DIAPH3 (BioGRID) [PMID 34709266].
HDAC1 interacts with DMAP1 (BioGRID) [PMID 17371848]; DNAJA1 (BioGRID) [PMID 35831314]; DNAJA2 (IntAct/BioGRID) [PMID 31980649, 35831314]; DNAJC13 (BioGRID) [PMID 34709266]; DNAJC6 (IntAct/BioGRID) [PMID 26496610]; DNMT1 (IntAct/BioGRID/HPRD) [PMID 7760804, 10615135, 10888886, 12473678, 15870198, 17707923 and 9 more]; DNMT3A (BioGRID/HPRD) [PMID 11350943, 16682412, 19786833]; DNMT3B (BIND/BioGRID/HPRD) [PMID 12202768, 15120635, 15148359, 16331260, 23708667]; DNMT3L (IntAct/BioGRID/HPRD) [PMID 12177302, 12202768]; DNTTIP1 (IntAct/BioGRID) [PMID 21258344, 23752268, 26496610, 28514442, 33961781, 35271311 and 1 more]; DOCK7 (BioGRID) [PMID 34709266]; DOT1L (BioGRID) [PMID 35850772]; DPF2 (BioGRID) [PMID 35831314]; DRG2 (BioGRID) [PMID 34709266]; DROSHA (IntAct) [PMID 22222205]; DST (BioGRID) [PMID 34709266]; DVL1 (BioGRID) [PMID 34709266]; DVL2 (BioGRID) [PMID 34709266]; DVL3 (BioGRID) [PMID 34709266]; DYNLL1 (BioGRID) [PMID 35271311]; DZIP3 (BioGRID) [PMID 18206970]; E2F1 (IntAct/DIP/BioGRID/HPRD) [PMID 9468139, 9468140, 10734134, 10888886, 17980157, 26468294]; E2F3 (BioGRID) [PMID 23060449]; E2F4 (DIP/BioGRID/HPRD) [PMID 9724731, 9858615, 17255939, 21102443, 23060449]; E2F5 (HPRD) [PMID 7760804, 11319226, 12789259, 17255939].
HDAC1 interacts with E2F6 (IntAct/DIP/BioGRID) [PMID 17468742, 26496610, 28514442, 33961781, 34709266]; E4F1 (IntAct/BioGRID) [PMID 12730668, 21666599]; EBAG9 (BIND) [PMID 15674334]; ECPAS (BioGRID) [PMID 34709266]; EED (IntAct/BioGRID/HPRD) [PMID 10581039, 11124122, 22439931, 26496610]; EEF1A1 (BIND) [PMID 15674334]; EEF1A2 (IntAct/BioGRID) [PMID 26949739]; EFCAB6 (BioGRID/HPRD) [PMID 12612053]; EFTUD2 (BioGRID) [PMID 35831314]; EGFR (BioGRID) [PMID 28065597]; EHBP1 (BioGRID) [PMID 34709266]; EHMT1 (IntAct/BioGRID) [PMID 26496610, 28514442, 33961781, 35271311, 35831314]; EHMT2 (IntAct/DIP/BioGRID) [PMID 16287849, 17468742, 23752268, 26028330, 26496610, 28514442 and 2 more]; EID2 (HPRD) [PMID 12586827]; EID2B (IntAct/HPRD) [PMID 15970276]; EID3 (BioGRID) [PMID 15970276]; EIF3A (HPRD) [PMID 9790534]; EIF3C (BioGRID) [PMID 35831314]; EIF4ENIF1 (BioGRID) [PMID 34709266]; ELK1 (BioGRID) [PMID 11283259]; ELL (BioGRID) [PMID 32152128]; ELP6 (BioGRID) [PMID 34709266]; EMD (BioGRID) [PMID 17620012]; EML4 (BioGRID) [PMID 35831314]; EMSY (IntAct/BioGRID) [PMID 23752268, 26496610, 26841866, 28514442, 33961781].
HDAC1 interacts with ENO1 (BioGRID) [PMID 10403782]; ENPP2 (BIND) [PMID 15674334]; EP300 (BioGRID/HPRD) [PMID 12789259, 14968110, 16787918, 18722353, 22731250, 22778253 and 3 more]; EP400 (BioGRID) [PMID 26344197]; EPAS1 (BioGRID) [PMID 33591636]; EPB41L3 (BioGRID) [PMID 34709266]; EPHA3 (BIND) [PMID 15619633, 15688037]; EPS15 (BioGRID) [PMID 34709266]; ERC1 (BioGRID) [PMID 34709266]; ERCC6 (IntAct/BioGRID) [PMID 26030138, 26496610, 31722399]; ERG (IntAct) [PMID 22531786]; ESCO1 (BioGRID) [PMID 20331966]; ESCO2 (BioGRID) [PMID 18501190]; ESD (IntAct/BioGRID) [PMID 23752268]; ESR1 (BIND/IntAct/BioGRID) [PMID 14506733, 14722073, 15140878, 15557281, 17312152, 21182205 and 3 more]; ESR2 (BioGRID) [PMID 29509190]; ETHE1 (BioGRID) [PMID 17353187]; EXOC4 (BioGRID) [PMID 34709266]; EXOSC7 (IntAct/BioGRID) [PMID 26496610]; EXT1 (BIND) [PMID 15674334]; EZH2 (IntAct/BioGRID/HPRD) [PMID 10581039, 15520282, 21685935, 22439931, 24771265, 26344197 and 1 more]; EZR (BIND/IntAct/BioGRID) [PMID 15674334, 29568061]; FANCD2 (IntAct/BioGRID) [PMID 31180492, 31980649]; FAR1 (BioGRID) [PMID 34709266]; FASN (BioGRID) [PMID 34709266].
HDAC1 interacts with FBLN5 (HPRD) [PMID 12032298, 15325272]; FBRS (BioGRID) [PMID 34709266]; FEZF2 (BioGRID) [PMID 23677067]; FGFR1 (BIND) [PMID 15674334]; FHIT (BIND) [PMID 15619633, 15688037]; FKBP3 (BioGRID/HPRD) [PMID 11532945]; FLII (BioGRID) [PMID 35831314]; FLNA (BioGRID) [PMID 34709266]; FLNB (BioGRID) [PMID 34709266]; FLOT2 (IntAct/BioGRID) [PMID 26949739]; FN1 (IntAct/BioGRID) [PMID 19738201]; FNBP1 (BioGRID) [PMID 35831314]; FOLH1 (BioGRID) [PMID 29448109]; FOSL1 (BioGRID) [PMID 15615716]; FOXG1 (HPRD) [PMID 11238932]; FOXJ1 (IntAct/BioGRID) [PMID 27173435]; FOXK1 (IntAct/BioGRID) [PMID 26496610, 28514442, 33961781]; FOXK2 (IntAct/BioGRID) [PMID 24748658, 27773593, 28514442]; FOXO3 (BIND) [PMID 15674334]; FOXP3 (BioGRID) [PMID 21974802]; FOXP4 (BIND) [PMID 15674334]; FSCN1 (BioGRID) [PMID 31298480]; FTSJ3 (IntAct/BioGRID) [PMID 26949739]; FZR1 (BioGRID) [PMID 33306668]; G3BP1 (IntAct) [PMID 34901782].
HDAC1 interacts with GABPA (BioGRID) [PMID 17304221]; GANAB (BioGRID) [PMID 35831314]; GAP43 (BIND) [PMID 15619633, 15688037]; GAPVD1 (BioGRID) [PMID 34709266, 35831314]; GATA1 (BioGRID) [PMID 14668799]; GATA2 (IntAct/DIP) [PMID 18250304]; GATA3 (IntAct/BioGRID) [PMID 26028330, 29453984, 31409898, 34026424]; GATA4 (BioGRID) [PMID 35182466]; GATAD1 (IntAct/BioGRID) [PMID 20850016, 23752268, 26496610, 26841866, 28514442, 33961781]; GATAD2A (IntAct/DIP/BioGRID) [PMID 16738318, 21258344, 22939629, 23752268, 24981860, 25150861 and 7 more]; GATAD2B (IntAct/DIP/BioGRID) [PMID 11756549, 16738318, 21258344, 23752268, 24981860, 25150861 and 8 more]; GCC2 (BioGRID) [PMID 34709266]; GCM1 (BioGRID/HPRD) [PMID 16528103]; GCN1 (IntAct/BioGRID) [PMID 26949739, 34709266]; GEMIN2 (BioGRID) [PMID 34709266]; GEMIN4 (BioGRID) [PMID 34709266]; GEMIN5 (BioGRID) [PMID 34709266]; GFI1 (IntAct/BioGRID) [PMID 16287849]; GIGYF2 (BioGRID) [PMID 34709266]; GJA1 (BIND) [PMID 15674334]; GLI1 (BioGRID) [PMID 20081843, 31558698]; GLI2 (BioGRID) [PMID 20081843]; GLI3 (BioGRID) [PMID 12435627]; GOLGA3 (BioGRID) [PMID 34709266, 35831314]; GOLGA4 (BioGRID) [PMID 35831314].
HDAC1 interacts with GOLGA5 (BioGRID) [PMID 34709266]; GOLGB1 (BioGRID) [PMID 34709266]; GPAM (IntAct/BioGRID) [PMID 26496610]; GPRASP2 (BioGRID) [PMID 34709266]; GPS1 (BioGRID) [PMID 35831314]; GPS2 (IntAct/DIP/BioGRID) [PMID 17895379]; GRIP1 (BioGRID) [PMID 16649994]; GSE1 (IntAct/BioGRID) [PMID 21258344, 23752268, 26496610, 28514442, 33961781, 34709266 and 2 more]; GSK3A (BioGRID) [PMID 27684187]; GTF2E2 (BIND) [PMID 15674334]; GTF2I (BioGRID) [PMID 12393887, 35831314]; H1-1 (BioGRID/HPRD) [PMID 17158748, 35831314]; H1-2 (HPRD) [PMID 17158748]; H2AC1 (BioGRID) [PMID 24722339]; H2AC11 (IntAct/DIP/BioGRID) [PMID 21179169, 24463511, 33961781]; H2AC13 (IntAct/DIP/BioGRID) [PMID 21179169, 24463511, 33961781]; H2AC15 (IntAct/DIP/BioGRID) [PMID 21179169, 24463511, 33961781]; H2AC16 (IntAct/DIP/BioGRID) [PMID 21179169, 24463511, 33961781]; H2AC17 (IntAct/DIP/BioGRID) [PMID 21179169, 24463511, 33961781]; H2AC18 (BioGRID) [PMID 21179169]; H2AC19 (BioGRID) [PMID 21179169]; H2AC4 (BioGRID) [PMID 27248496]; H2AC6 (BIND) [PMID 15674334]; H2AC8 (BioGRID) [PMID 27248496]; H2AX (HPRD) [PMID 17158748].
HDAC1 interacts with H2AZ1 (BioGRID) [PMID 33961781]; H2BC1 (IntAct/BioGRID) [PMID 24722339, 26186194, 28514442, 33961781]; H2BC10 (BioGRID/HPRD) [PMID 17158748, 33961781]; H2BC11 (BIND) [PMID 15674334]; H2BC13 (BIND) [PMID 15674334]; H2BC14 (BioGRID) [PMID 35831314]; H2BC21 (BioGRID) [PMID 35271311]; H2BC26 (BioGRID) [PMID 21846774, 33961781]; H2BC3 (BioGRID) [PMID 27248496]; H2BC4 (BioGRID/HPRD) [PMID 17158748, 33961781]; H2BC6 (BioGRID/HPRD) [PMID 17158748, 33961781]; H2BC7 (BioGRID/HPRD) [PMID 17158748, 33961781]; H2BC8 (BioGRID/HPRD) [PMID 17158748, 33961781]; H3-3A (IntAct/BioGRID/HPRD) [PMID 17158748, 18485871, 26496610, 35831314, 36089195]; H3-3B (IntAct/BioGRID/HPRD) [PMID 17158748, 18485871, 26496610, 35831314, 36089195]; H3-4 (BioGRID) [PMID 12700765, 20850016]; H3C1 (IntAct/BioGRID) [PMID 11850410, 24722339, 26496610, 26527279, 31874856, 36089195]; H3C10 (IntAct/BioGRID) [PMID 11850410, 24722339, 26496610, 26527279, 31874856, 36089195]; H3C11 (IntAct/BioGRID) [PMID 11850410, 24722339, 26496610, 26527279, 31874856, 36089195]; H3C12 (IntAct/BioGRID) [PMID 11850410, 24722339, 26496610, 26527279, 31874856, 36089195]; H3C13 (IntAct) [PMID 18485871]; H3C14 (IntAct) [PMID 18485871]; H3C15 (IntAct) [PMID 18485871]; H3C2 (IntAct/BioGRID) [PMID 11850410, 24722339, 26496610, 26527279, 31874856, 36089195]; H3C3 (IntAct/BioGRID) [PMID 11850410, 24722339, 26496610, 26527279, 31874856, 36089195].
HDAC1 interacts with H3C4 (IntAct/BioGRID) [PMID 11850410, 24722339, 26496610, 26527279, 31874856, 36089195]; H3C6 (IntAct/BioGRID) [PMID 11850410, 24722339, 26496610, 26527279, 31874856, 36089195]; H3C7 (IntAct/BioGRID) [PMID 11850410, 24722339, 26496610, 26527279, 31874856, 36089195]; H3C8 (IntAct/BioGRID) [PMID 11850410, 24722339, 26496610, 26527279, 31874856, 36089195]; H4C1 (IntAct/DIP/BioGRID) [PMID 10220385, 14578449, 21531907, 21983900, 24722339, 26496610 and 2 more]; H4C11 (IntAct/DIP/BioGRID) [PMID 10220385, 14578449, 21531907, 21983900, 24722339, 26496610 and 2 more]; H4C12 (IntAct/DIP/BioGRID) [PMID 10220385, 14578449, 21531907, 21983900, 24722339, 26496610 and 2 more]; H4C13 (IntAct/DIP/BioGRID) [PMID 10220385, 14578449, 21531907, 21983900, 24722339, 26496610 and 2 more]; H4C14 (IntAct/DIP/BioGRID) [PMID 10220385, 14578449, 21531907, 21983900, 24722339, 26496610 and 2 more]; H4C15 (IntAct/DIP/BioGRID) [PMID 10220385, 14578449, 21531907, 21983900, 24722339, 26496610 and 2 more]; H4C16 (IntAct/DIP/BioGRID) [PMID 10220385, 14578449, 21531907, 21983900, 24722339, 26496610 and 2 more]; H4C2 (IntAct/DIP/BioGRID) [PMID 10220385, 14578449, 21531907, 21983900, 24722339, 26496610 and 2 more]; H4C3 (IntAct/DIP/BioGRID) [PMID 10220385, 14578449, 21531907, 21983900, 24722339, 26496610 and 2 more]; H4C4 (IntAct/DIP/BioGRID) [PMID 10220385, 14578449, 21531907, 21983900, 24722339, 26496610 and 2 more]; H4C5 (IntAct/DIP/BioGRID) [PMID 10220385, 14578449, 21531907, 21983900, 24722339, 26496610 and 2 more]; H4C6 (IntAct/DIP/BioGRID) [PMID 10220385, 14578449, 21531907, 21983900, 24722339, 26496610 and 2 more]; H4C8 (IntAct/DIP/BioGRID) [PMID 10220385, 14578449, 21531907, 21983900, 24722339, 26496610 and 2 more]; H4C9 (IntAct/DIP/BioGRID) [PMID 10220385, 14578449, 21531907, 21983900, 24722339, 26496610 and 2 more]; HAUS2 (BioGRID) [PMID 23443559]; HAUS6 (BioGRID) [PMID 34709266]; HBP1 (BioGRID/HPRD) [PMID 15235594, 29911972]; HCFC1 (IntAct/BioGRID/HPRD) [PMID 12670868, 35831314]; HDAC2 (IntAct/DIP/BioGRID/HPRD) [PMID 9150135, 9520398, 9790534, 9804427, 9885572, 10444591 and 52 more]; HDAC3 (IntAct/DIP/HPRD) [PMID 10490602, 10944117, 11013263, 16569215, 17255935, 17895379 and 2 more]; HDAC5 (BioGRID) [PMID 21081666, 34709266].
HDAC1 interacts with HDAC7 (BioGRID) [PMID 11279209]; HDAC9 (BIND/BioGRID/HPRD) [PMID 10487760, 10655483, 12590135, 15711539, 16611996]; HDGF (IntAct/BioGRID) [PMID 21907836]; HECTD1 (BioGRID) [PMID 35831314]; HELLS (BioGRID) [PMID 17967891, 19561196]; HERC5 (BioGRID) [PMID 34147029]; HERPUD1 (BIND) [PMID 15674334]; HES1 (BioGRID) [PMID 16195230]; HESX1 (BIND) [PMID 15619633, 15688037]; HEXIM1 (BioGRID/HPRD) [PMID 12670868, 24015760, 29845934]; HEY1 (BIND) [PMID 15674334]; HEY2 (BioGRID/HPRD) [PMID 11486045]; HIC1 (HPRD) [PMID 12052894]; HIF1A (IntAct/BioGRID/HPRD) [PMID 11641274, 16511565, 17273746, 21148070, 24015760]; HIF1AN (BioGRID/HPRD) [PMID 11641274]; HIGD1A (IntAct/BioGRID) [PMID 31980649]; HIGD1C (IntAct/BioGRID) [PMID 31980649]; HIVEP1 (BioGRID) [PMID 34709266]; HLA-A (BIND) [PMID 15674334]; HLX (IntAct) [PMID 23455154]; HMG20A (IntAct/BioGRID) [PMID 21258344, 23752268, 26496610, 28514442, 33961781, 35271311 and 1 more]; HMG20B (IntAct/BioGRID/HPRD) [PMID 12032298, 21258344, 23752268, 26186194, 26496610, 28514442 and 4 more]; HMGB1 (BioGRID) [PMID 34815344]; HNRNPC (BioGRID) [PMID 35831314]; HNRNPD (BioGRID) [PMID 18413351].
HDAC1 interacts with HNRNPM (IntAct/BioGRID) [PMID 31980649]; HNRNPR (BioGRID) [PMID 22863883]; HNRNPU (BioGRID) [PMID 35831314]; HOXA11 (BioGRID) [PMID 16963455]; HOXA9 (IntAct) [PMID 23455154]; HR (BioGRID/HPRD) [PMID 11641275, 19819974]; HSD11B2 (BioGRID) [PMID 12082639]; HSD17B10 (IntAct/BioGRID) [PMID 29128334]; HSDL2 (IntAct/BioGRID) [PMID 26496610]; HSF1 (BioGRID) [PMID 17922035, 19793920]; HSP90AA1 (BioGRID/HPRD) [PMID 12670868, 35831314]; HSPA1A (BioGRID/HPRD) [PMID 12670868, 31980649, 34709266, 35831314]; HSPA1B (BioGRID/HPRD) [PMID 12670868, 31980649, 34709266, 35831314]; HSPA4 (BioGRID) [PMID 11777905, 35831314]; HSPA5 (BioGRID) [PMID 35831314]; HSPA6 (IntAct/BioGRID/HPRD) [PMID 17158748, 31980649, 34709266]; HSPA7 (BioGRID) [PMID 31980649, 34709266, 35831314]; HSPA8 (IntAct/BioGRID/HPRD) [PMID 12670868, 31980649, 32687490, 35831314]; HSPB1 (IntAct/BioGRID) [PMID 31980649, 34709266]; HSPD1 (IntAct/BioGRID) [PMID 11777905, 26496610]; HSPH1 (BioGRID) [PMID 35831314]; HUS1 (BioGRID/HPRD) [PMID 10846170]; IDH2 (IntAct/BioGRID) [PMID 23752268]; IFRD1 (BioGRID) [PMID 12198164]; IFT74 (BioGRID) [PMID 34709266].
HDAC1 interacts with IKBKG (BioGRID) [PMID 34709266]; IKZF1 (IntAct/BioGRID/HPRD) [PMID 10204490, 10357820, 12015313, 23752268, 30760870, 35583604]; IKZF2 (IntAct/BioGRID) [PMID 23752268]; IKZF3 (BioGRID/HPRD) [PMID 10357820, 30760870, 35583604]; IL17A (IntAct) [PMID 22025620]; IL2 (IntAct) [PMID 17056544, 21976679]; ING1 (IntAct/BioGRID/HPRD) [PMID 11118440, 11784859, 12015309, 15451426, 18193082, 23752268 and 3 more]; ING2 (IntAct/BioGRID) [PMID 16387653, 16728974, 18193082, 23752268, 28514442, 33961781 and 1 more]; INPP5F (BioGRID) [PMID 34709266]; INSM1 (BioGRID/HPRD) [PMID 16569215]; IPO5 (IntAct/BioGRID) [PMID 26496610]; IQGAP1 (IntAct/BioGRID) [PMID 31980649]; IRAK1 (BioGRID) [PMID 34709266]; IRF5 (BioGRID) [PMID 20935208]; IRF7 (BioGRID) [PMID 35792897]; IRS2 (BioGRID) [PMID 34709266]; IRS4 (BioGRID) [PMID 34709266]; ITFG1 (BioGRID) [PMID 25437307]; ITPR3 (BIND) [PMID 15674334]; JDP2 (BioGRID) [PMID 22989952]; JMJD1C (BioGRID) [PMID 34709266]; JUN (IntAct/BioGRID) [PMID 17056544, 25609649]; JUP (BioGRID) [PMID 33591636]; KAT14 (BioGRID) [PMID 34709266]; KAT5 (DIP/BioGRID/HPRD) [PMID 11994312, 18003922, 21045206].
HDAC1 interacts with KCNAB1 (BIND) [PMID 15619633, 15688037]; KCTD11 (BioGRID) [PMID 20081843]; KDM1A (IntAct/DIP/BioGRID/HPRD) [PMID 11102443, 11171972, 12032298, 12493763, 16079794, 16140033 and 24 more]; KDM2B (BioGRID) [PMID 34709266]; KDM4A (BioGRID) [PMID 15927959]; KDM4C (BioGRID) [PMID 21637537]; KDM5A (IntAct/DIP/BioGRID) [PMID 22615382, 23752268, 26496610, 28514442, 33961781]; KDM5B (BioGRID) [PMID 17373667, 21502505, 21937684]; KDM5C (IntAct/DIP/BioGRID) [PMID 17468742]; KEAP1 (BioGRID) [PMID 34709266]; KIAA1671 (BioGRID) [PMID 34709266]; KIF14 (BioGRID) [PMID 31586073, 34709266]; KIF15 (BioGRID) [PMID 34709266]; KIF20A (BioGRID) [PMID 31586073]; KIF20B (BioGRID) [PMID 34709266]; KIF25 (BioGRID) [PMID 20154723]; KIF4A (BioGRID) [PMID 35831314]; KLC1 (BioGRID) [PMID 34709266]; KLF1 (BioGRID) [PMID 11287616, 15542849]; KLF11 (BioGRID/HPRD) [PMID 11438660]; KLF4 (BioGRID) [PMID 15561714]; KLF5 (BioGRID) [PMID 15668237]; KMT2A (BioGRID) [PMID 12453419, 12829790]; KMT2B (BioGRID) [PMID 34709266]; KMT2D (BioGRID) [PMID 34709266].
HDAC1 interacts with KMT2E (BioGRID) [PMID 26678539]; KMT5A (IntAct) [PMID 21983900]; KNL1 (BioGRID) [PMID 34709266]; KPNA1 (IntAct/BioGRID) [PMID 23752268, 33961781, 35271311]; KPNA2 (IntAct/BioGRID) [PMID 28179136, 35271311, 35831314]; KPNA3 (IntAct/BioGRID) [PMID 23752268]; KPNA4 (IntAct/BioGRID) [PMID 23752268, 26496610, 35271311]; KPNA6 (IntAct/BioGRID) [PMID 23752268, 26344197, 35271311]; KPNB1 (IntAct/BioGRID) [PMID 28179136, 35271311]; L3MBTL1 (DIP) [PMID 17468742]; L3MBTL2 (IntAct/BioGRID) [PMID 27705803, 28514442, 33961781, 34709266]; L3MBTL3 (BioGRID) [PMID 35271311]; LAMA4 (BIND) [PMID 15674334]; LARP7 (BioGRID) [PMID 22863883]; LATS2 (IntAct/BioGRID) [PMID 32707033]; LCOR (BioGRID) [PMID 12535528]; LDB1 (DIP) [PMID 19497860]; LDHA (IntAct/BioGRID) [PMID 26949739]; LEF1 (BioGRID) [PMID 10958684]; LILRA3 (HPRD) [PMID 17158748]; LIN9 (BioGRID) [PMID 24981860]; LMAN1 (BioGRID) [PMID 34709266]; LMNB1 (BioGRID) [PMID 35831314]; LMO4 (BioGRID) [PMID 16288053]; LMO7 (BioGRID) [PMID 35831314].
HDAC1 interacts with LRBA (BioGRID) [PMID 34709266]; LRCH3 (BioGRID) [PMID 35271311]; LRPPRC (BioGRID) [PMID 35831314]; LRRC49 (BioGRID) [PMID 34709266]; LRRFIP1 (BioGRID) [PMID 35831314]; LRRK2 (IntAct) [PMID 31046837]; LTF (BIND) [PMID 15619633, 15688037]; LUC7L3 (BioGRID) [PMID 35831314]; LUZP1 (BioGRID) [PMID 34709266]; LYL1 (DIP) [PMID 19497860]; MACROH2A1 (BioGRID/HPRD) [PMID 16107708, 17158748, 17474147]; MAD1L1 (BioGRID/HPRD) [PMID 15388328]; MAFK (BioGRID) [PMID 18241676]; MAGEA1 (IntAct/BioGRID/HPRD) [PMID 15316101]; MAGEA3 (BioGRID) [PMID 31267705]; MAGEA6 (IntAct) [PMID 17353931]; MAGEB2 (BioGRID) [PMID 26468294]; MAML2 (BioGRID) [PMID 34709266]; MANF (BIND) [PMID 15619633, 15688037]; MAP3K7 (BIND) [PMID 15674334]; MAP7D1 (BioGRID) [PMID 34709266]; MAPK10 (BioGRID) [PMID 16611996]; MAPK11 (BioGRID) [PMID 26344197]; MAPK14 (BioGRID) [PMID 26344197]; MAPK8 (BioGRID) [PMID 16611996].
HDAC1 interacts with MAPK9 (BioGRID) [PMID 16611996]; MAPKAPK3 (BIND) [PMID 15619633, 15688037]; MATR3 (BioGRID) [PMID 35831314]; MAX (DIP) [PMID 17468742, 18003922]; MBD1 (IntAct) [PMID 12711603]; MBD2 (IntAct/BioGRID/HPRD) [PMID 9790534, 10444591, 10471499, 11102443, 11297506, 12183469 and 12 more]; MBD3 (BIND/IntAct/DIP/BioGRID/HPRD) [PMID 9790534, 10444591, 11102443, 12124384, 12354758, 12705869 and 17 more]; MBD3L1 (IntAct/BioGRID/HPRD) [PMID 15456747, 26186194, 28514442, 33961781]; MBD3L2 (BioGRID) [PMID 15701600, 33961781]; MBD4 (BioGRID) [PMID 15899845]; MBIP (BioGRID) [PMID 34709266]; MBTPS1 (BioGRID) [PMID 19729656]; MCCC1 (BioGRID) [PMID 34709266]; MCCC2 (BioGRID) [PMID 34709266]; MCM4 (BioGRID) [PMID 35831314]; MCM7 (BioGRID) [PMID 34709266]; MDFI (BIND) [PMID 15674334]; MDM2 (BioGRID/HPRD) [PMID 12426395, 15640443, 30818224, 33985974]; ME1 (BIND) [PMID 15674334]; MECOM (BioGRID/HPRD) [PMID 11552981, 11568182, 23858473, 30462309, 34709266, 35271311]; MECP2 (BioGRID/HPRD) [PMID 12473678, 14593184, 14647463, 16331260, 35831314]; MED12 (BioGRID) [PMID 34709266]; MED18 (BioGRID) [PMID 35271311]; MEF2A (BioGRID) [PMID 20590529]; MEF2D (BioGRID) [PMID 20590529].
HDAC1 interacts with MEN1 (BioGRID) [PMID 14559791, 35850772]; METTL3 (IntAct/BioGRID) [PMID 29507755]; MGA (IntAct/DIP/BioGRID) [PMID 17468742, 26496610, 28514442, 33961781, 34709266]; MIDEAS (IntAct/BioGRID) [PMID 21258344, 23752268, 26496610, 28514442, 33961781, 35271311 and 1 more]; MIER1 (IntAct/BioGRID/HPRD) [PMID 12482978, 18451879, 21258344, 23752268, 26496610, 28514442 and 2 more]; MIER2 (IntAct/BioGRID) [PMID 23752268, 26186194, 28514442, 33961781]; MIER3 (IntAct/BioGRID) [PMID 23752268, 28514442, 33961781, 35271311]; MKI67 (IntAct/BioGRID) [PMID 26949739]; MKRN2 (BIND/BioGRID) [PMID 15619633, 15688037, 32460013]; MKX (BioGRID) [PMID 19235719]; MLH1 (BIND) [PMID 15619633, 15688037]; MME (BIND) [PMID 15619633, 15688037]; MNT (BioGRID) [PMID 18271930]; MOB3C (BioGRID) [PMID 37536630]; MOB4 (BioGRID) [PMID 35831314]; MORC4 (BioGRID) [PMID 34709266]; MORF4L1 (IntAct/BioGRID) [PMID 17573780, 20332121, 26344197, 28514442, 35831314]; MORF4L2 (IntAct/BioGRID/HPRD) [PMID 14506250, 17573780, 20332121]; MRTFA (BioGRID) [PMID 34709266]; MRTFB (BioGRID) [PMID 34709266]; MSH6 (BioGRID) [PMID 35831314]; MT1G (BIND) [PMID 15735762]; MTA1 (IntAct/DIP/BioGRID/HPRD) [PMID 9885572, 11146623, 12920132, 14722073, 15456747, 16511565 and 21 more]; MTA2 (IntAct/DIP/BioGRID/HPRD) [PMID 9790534, 10444591, 11102443, 11171972, 11297506, 11602581 and 33 more]; MTA3 (IntAct/DIP/BioGRID/HPRD) [PMID 12705869, 18451879, 21258344, 22075476, 23752268, 24981860 and 8 more].
HDAC1 interacts with MTO1 (BIND) [PMID 15674334]; MTUS1 (BIND) [PMID 15674334]; MXD1 (BioGRID) [PMID 11101889]; MXI1 (BioGRID) [PMID 29507620]; MYBBP1A (HPRD) [PMID 17255935]; MYC (BIND/IntAct/BioGRID) [PMID 15674334, 17314511, 18003922, 18271930, 22286234, 24951594 and 3 more]; MYCBP2 (BioGRID) [PMID 34709266]; MYCN (IntAct/DIP/BioGRID) [PMID 18003922, 31856871]; MYH1 (BioGRID) [PMID 33961781]; MYH10 (BioGRID) [PMID 35831314]; MYH14 (BioGRID) [PMID 35831314]; MYH2 (BioGRID) [PMID 33961781]; MYH4 (BioGRID) [PMID 33961781]; MYH7 (BioGRID) [PMID 33961781]; MYH8 (BioGRID) [PMID 33961781]; MYH9 (BioGRID) [PMID 34709266, 35831314]; MYOD1 (BioGRID/HPRD) [PMID 11285237, 11684023, 20124407]; MYT1 (BioGRID) [PMID 15935060]; NACC2 (BioGRID) [PMID 22926524]; NAPA (BioGRID) [PMID 35831314]; NAV1 (BioGRID) [PMID 34709266]; NCAPD2 (BioGRID) [PMID 35831314]; NCAPG (BioGRID) [PMID 35831314]; NCAPH (BioGRID) [PMID 35831314]; NCOR1 (DIP/BioGRID/HPRD) [PMID 17255935, 17468742, 30463901, 35831314, 35896951].
HDAC1 interacts with NCOR2 (IntAct/BioGRID/HPRD) [PMID 9694793, 9753732, 10944117, 11013263, 11739383, 16481466 and 1 more]; NDUFA10 (BioGRID) [PMID 34709266]; NDUFS7 (BioGRID) [PMID 34709266]; NEDD8 (BioGRID) [PMID 34709266]; NEFM (BioGRID) [PMID 34709266]; NEK1 (BioGRID) [PMID 34709266]; NEK9 (BioGRID) [PMID 34709266]; NF1 (HPRD) [PMID 11896613]; NF2 (BioGRID) [PMID 26549023]; NFATC1 (BioGRID) [PMID 19218564]; NFATC2 (BioGRID) [PMID 27637333]; NFE2L2 (BioGRID) [PMID 22308472]; NFE4 (BioGRID/HPRD) [PMID 15273251]; NFIX (BioGRID) [PMID 11896613]; NFKB1 (IntAct/BioGRID/HPRD) [PMID 11931769, 12972430, 16319923, 17827154, 25241761]; NFKBIA (BIND/BioGRID/HPRD) [PMID 12972430, 15536134]; NFYA (BioGRID) [PMID 15647279, 21565167]; NFYB (BioGRID) [PMID 20072153]; NFYC (BioGRID) [PMID 19351825]; NKX2-1 (BioGRID) [PMID 28192407]; NKX2-2 (BioGRID) [PMID 15695521]; NKX2-5 (BioGRID) [PMID 18851995]; NKX3-1 (BioGRID) [PMID 16697957]; NKX3-2 (BioGRID) [PMID 14612411]; NOLC1 (IntAct/BioGRID) [PMID 26496610].